# male gonad development (GO:0008584)

Organism: Caenorhabditis elegans
Source: WormEnrichr library GO Biological Process AutoRIF
Set type: genes linked to the term through PubMed papers that mention both

Genes (93):
AC3.5, acr-12, ani-1, ani-2, anp-1, ari-1.1, cacn-1, cgh-1, cpb-3, cup-5, cyb-3, daf-16, daf-18, daz-1, dsh-2, egl-13, egl-5, egrh-1, elt-7, F15E6.3, F46C5.9, fbl-1, fem-1, gck-3, gld-3,
glp-1, gpx-1, gpx-2, gpx-3, gpx-5, him-8, his-24, hlh-25, hpl-1, hpl-2, ina-1, inx-14, inx-21, inx-22, inx-8, inx-9, klp-6, let-2, let-23, let-60, lev-1, lev-8, lin-17, lin-3, lin-35,
lit-1, ltah-1.1, ltah-1.2, mab-3, mab-5, mett-10, mex-3, mig-15, mig-17, mig-22, mig-38, mig-5, mpk-1, nck-1, nhr-25, nhr-6, nhr-67, pha-1, pha-4, rog-1, rrf-1, sod-3, spe-5, spe-8, sqv-5,
sup-26, sup-35, sup-37, swm-1, tiar-1, tln-1, try-5, ubc-18, unc-29, unc-38, unc-40, unc-5, unc-6, unc-63, vbh-1, vha-12, Y67D8C.9, zen-4
